# H3K4me1 bone marrow mm9

Organism: Mus musculus
Source: Enrichr library ENCODE Histone Modifications 2015
Set type: genes marked by a histone modification in a cell type, from ChIP-seq
Resource: http://genome.ucsc.edu/ENCODE/downloads.html

Genes (2000):
0610038B21Rik, 0610040B10Rik, 1500009L16Rik, 1600002D24Rik, 1600010M07Rik, 1600029I14Rik, 1700001K19Rik, 1700001L05Rik, 1700003E16Rik, 1700003M07Rik, 1700007F19Rik, 1700007J10Rik, 1700017G19Rik, 1700020M21Rik, 1700022H16Rik, 1700023C21Rik, 1700029H14Rik, 1700030J22Rik, 1700031P21Rik, 1700044C05Rik, 1700045H11Rik, 1700048M11Rik, 1700048O20Rik, 1700049E22Rik, 1700051A21Rik,
1700066B17Rik, 1700067G17Rik, 1700069L16Rik, 1700108F19Rik, 1700120K04Rik, 1700125H03Rik, 1810034E14Rik, 1810053B23Rik, 2200002J24Rik, 2310015D24Rik, 2310022A10Rik, 2310040G24Rik, 2410137M14Rik, 2610037D02Rik, 2700070H01Rik, 2810442N19Rik, 2900041M22Rik, 3110009E18Rik, 3110021A11Rik, 3830408C21Rik, 4732490B19Rik, 4732491K20Rik, 4921517D22Rik, 4921536K21Rik, 4930401O10Rik,
4930429B21Rik, 4930447K03Rik, 4930448I18Rik, 4930449E01Rik, 4930455D15Rik, 4930473A02Rik, 4930474N09Rik, 4930509K18Rik, 4930515B02Rik, 4930520O04Rik, 4930525G20Rik, 4930546C10Rik, 4930547E08Rik, 4930550C14Rik, 4930567H12Rik, 4930571K23Rik, 4930578N18Rik, 4930594C11Rik, 4933408J17Rik, 4933430H16Rik, 4933432I03Rik, 4933432I09Rik, 5031425F14Rik, 5330413P13Rik, 5430437J10Rik,
5430440P10Rik, 5730420D15Rik, 5830454E08Rik, 6030440G07Rik, 6430562O15Rik, 8030443G20Rik, 9030619P08Rik, 9230112D13Rik, 9330133O14Rik, 9930014A18Rik, A330023F24Rik, A330040F15Rik, A430005L14Rik, A430093F15Rik, A530088E08Rik, A630019I02Rik, A730085K08Rik, AA414768, AA415398, AA986860, Aaas, Aadat, Aamdc, Aamp, Aar2,
Aars1, Abca12, Abca5, Abcb1a, Abcb8, Abcf1, Abcf3, Abhd14a, Abhd6, Abhd8, Acaa1a, Acat1, Acat3, Ccr9, Acot8, Acox3, Acoxl, Acr, Acsf2, Acsf3, Acss2, Acta2, Actl6b, Actn2, Acy1,
Adam3, Adam30, Adamtsl2, Adamtsl5, Adap1, Adap2, Adar, Adck1, Adcy10, Adgb, Adgrd1, Adgrf1, Adgrl3, Adh1, Adhfe1, Adra1a, AF251705, Afap1, Afg1l, Agbl3, Agk, Ago3, Ahctf1, Ahcy, AI317395,
AI427809, AI464131, AI836003, AI847159, Aifm2, Aifm3, Airim, Ak7, Ak8, Akap13, Akap6, Akip1, Aldh16a1, Aldh1b1, Aldh3b2, Aldh6a1, Aldoa, Alg9, Alkbh3, Alkbh7, Alms1, Alox15, Aloxe3, Alpk1, Mak, Alpk3,
Alyref, Amdhd1, Amotl2, Anapc11, Anapc2, Anapc7, Angptl4, Angptl8, Ank2, Ankrd29, Ankrd44, Ankrd55, Ankrd60, Ankrd66, Anks1b, Ano10, Antkmt, Anxa4, Aox1, Ap1s1, Apba3, Apbb1, Hap1, Apoc2, Apol7e,
Aqp3, Arap3, Arfgap3, Arhgap20, Arhgap32, Arhgef25, Arhgef4, Arhgef6, Arl2, Arl3, Armc3, Armcx1, Armh3, Art3, Art5, As3mt, Asb1, Ascc1, Asphd1, Aspm, Asprv1, Astl, Atad3a, Atad3aos, Atat1,
Atf6b, Atl3, Atp23, Atp4a, Atp5f1d, Atp5mc1, Atp5mc2, Atp5pb, Atp8a2, Atrip, AV039307, Axin1, B130034C11Rik, B230206H07Rik, B230217C12Rik, B3galt2, B3gnt3, B4galt1, B4galt7, B930059L03Rik, B9d1, Babam1, Bag2, Batf2, BB283400,
Bbs10, Bbs5, Bbx, BC003965, BC016579, BC026585, BC028528, BC030476, BC035044, BC051628, BC052040, BC061194, BC068281, Bcdin3d, Bcl2a1b, Bcl2l12, Bcl2l2, Bcl6b, Bcl7c, Bdkrb2, Bik, Bin2, Bkgd, Bloc1s1, Bloc1s4,
Bmp1, Bmyc, Bod1l, Bphl, Bpi, Bpifc, Brd9, Brme1, Bst2, Btbd8, Btd, Btnl2, C130036L24Rik, C1qbp, C1qc, C1ra, C1rl, C2cd4a, C3ar1, C530005A16Rik, C5ar2, Ca12, Ca15, Cabcoco1, Cacfd1,
Cacna1c, Cacnb1, Cad, Calcoco1, Calhm5, Calm5, Caly, Camsap3, Cant1, Capg, Capn10, Caprin2, Card11, Carmil2, Carmil3, Cars2, Casp1, Cast, Catsperz, Cav2, Cbfa2t2, Cbln1os, Cbln2, Cbr3, Cbs,
Cc2d1a, Cc2d2a, Ccdc102a, Ccdc116, Ccdc121rt3, Ccdc124, Ccdc13, Ccdc157, Ccdc158, Ccdc163, Ccdc180, Ccdc182, Ccdc28b, Ccdc39, Ccdc43, Ccdc51, Ccdc77, Ccdc8, Ccdc85b, Ccdc87, Ccdc90b, Ccdc97, Ccl26, Ccl3, Ccnd1,
Ccnd2, Ccnf, Ccnq, Ccr1, Ccrl2, Ccs, Cd1d2, Cd2, Cd28, Cd2bp2, Cd300c, Cd300e, Cd300ld3, Cd3d, Cd63, Cd84, Cd86, Cdc14b, Cdc25c, Cdc42ep1, Cdca8, Cdh1, Cdh12, Cdip1, Cdk5,
Cdkl2, Cdkn1c, Cdkn2b, Cdo1, Ceacam1, Ceacam10, Celf5, Cenph, Cenpv, Cep89, Cers4, Ces2g, Ces2h, Cfap144, Cfap157, Cfap206, Cfap263, Cfap410, Cfap43, Cfap52, Cfap58, Cfap68, Cfap91, Cfap96, Cfb,
Cgref1, Ch25h, Chchd2l2, Chd1l, Cherp, Chid1, Chmp1a, Chmp1b, Chmp2b, Chrm1, Chrna5, Chtf18, Ciao2a, Ciao2b, Cic, Cidea, Cideb, Cinp, Cisd3, Clec12a, Clec2i, Clec4a1, Clec4a2, Clec4b2, Clec4n,
Cln6, Clnk, Clpb, Clpp, Clptm1l, Clstn3, Clybl, Cmklr1, Cmtm3, Cmya5, Cnih2, Cnn2, Cnot12, Cnot4, Cnpy2, Cnrip1, Cog1, Col18a1, Col8a2, Commd4, Commd5, Commd7, Commd9, Cope, Cops4,
Cops7a, Cops7b, Copz2, Coq8b, Cox19, Cox6a1, Cox7a1, Cox7a2, Cped1, Cpm, Cpped1, Cpsf4l, Cpt1c, Crabp2, Crcp, Crls1, Crppa, Crtc1, Crygs, Cryl1, Csf2ra, Csgalnact1, Csnk1e, Cspg5, Cspp1,
Cst7, Cstad, Cstpp1, Ctf1, Cth, Cthrc1, Ctnnbl1, Ctnnd1, Ctps1, Ctsa, Ctsh, Ctxn2, Cul7, Cul9, Cxcl1, Cxcl16, Cxcl3, Cxcr3, Cyb5a, Cyb5b, CYHR1, Cyp20a1, Cyp26a1, Cyp2j6, Cyp2j9,
Cyp2s1, Cyp46a1, Cyp4f13, Cyp4f18, Cyp7b1, Cysltr1, Cystm1, Cyth3, D030028A08Rik, D130043K22Rik, D17H6S53E, D330050G23Rik, D330050I16Rik, D430036J16Rik, D5Ertd605e, D630023F18Rik, D930020B18Rik, Dact3, Dbi, Dbn1, Dbndd2, Dcaf10, Dcaf4, Dclk1, Dcun1d4,
Ddah2, Ddx10, Ddx25, Ddx39a, Ddx56, Deaf1, Defb43, Dennd1c, Dennd6b, Dera, Dffb, Dgcr6, Dgkh, Dhodh, Dhps, Dhrs11, Dhrs7b, Dhrs9, Dhx30, Dhx32, Dhx35, Dhx40, Disp2, Dkkl1, Dll1,
Dmac2l, Dmtn, Dnaaf1, Dnaaf4, Dnah11, Dnah7a, Dnai3, Dnajb11, Dnajc18, Dnal4, Dnlz, Dnmt3aos, Dnph1, Dnttip1, Dok3, Dpagt1, Dph6, Dpp3, Dpp4, Drp2, Dram1, Drc4, Drd1, Drg2, Dsn1,
Dst, Dtx1, Duox2, Dusp18, Dydc1, Dynll1, Dynlrb2, Dzank1, E030013I19Rik, E130008D07Rik, E130018N17Rik, E130304I02Rik, E230025N22Rik, E330013P04Rik, Ear12, Ear3, Ear6, Ear7, Ebpl, Ece1, Ece2, Echdc3, Echs1, Edf1, Eefsec,
Efcab11, Efhc1, Eftud2, Ehbp1, Ehhadh, Eif2b5, Eif3g, Eif3i, Eif4e, Elovl1, Elovl4, Elovl5, Emc1, Emc10, Emc9, Emid1, Emilin1, Eml6, Eng, Eno2, Eno3, Eno4, Ensa, Enthd1, Entpd3,
Entpd7, Entr1, Eola1, Epcam, Epha1, Epha5, Ephx3, Eps8l1, Eral1, Erc1, Ercc5, Erfe, Ergic1, Erlin1, Erlin2, Esam, Esr2, Esrp1, Ethe1, Etnppl, Etv4, Evpl, Exo5, Exoc7, Extl1,
Extl2, F11r, F2rl1, F2rl3, Fa2h, Faap100, Faap20, Faap24, Fabp5, Fahd2a, Fam120b, Fam131a, Fam13a, Fam168a, Fam184b, Fam187a, Fam187b, Fam220a, Fam241b, Fam50a, Fam50b, Fam89a, Fam89b, Fam98c, Fancg,
Fanci, Fank1, Farp2, Fbln5, Fbp1, Fbxl6, Fbxo15, Fbxo25, Fbxo28, Fbxo4, Fbxo42, Fbxo43, Fbxw10, Fbxw2, Fbxw7, Fchsd1, Fcrl5, Fcrla, Fdft1, Fdxacb1, Fgd4, Fgf1, Fgf11, Fgf22, Fgf23,
Fgfbp3, Fggy, Ficd, Fkbp11, Fkbp14, Fktn, Flot2, Flvcr1, Fmnl3, Fndc10, Focad, Foxb2, Foxp2, Foxq1, Foxred1, Fscn1, Fto, Ftsj3, Fuom, Fzd3, Fzd9, G530011O06Rik, Gabarapl2, Gad1os, Gal,
Galm, Galnt1, Galnt5, Gamt, Garem1, Garin5a, Gas2l1, Gas2l3, Gata3un, Gcsh, Gdf3, Gdpd2, Gem, Gemin6, Get3, Gfer, Ggcx, Ggn, Ggt7, Ghdc, Gimap4, Gins2, Gjc2, Gjd3, Glb1,
Glipr1, Glmn, Glt8d1, Gm10516, Gm10778, Gm10789, Gm10790, Gm1110, Gm11762, Gm11992, Gm12159, Gm12185, Gm12253, Gm12522, Gm13032, Gm13293, Gm13546, Gm15217, Gm15413, Gm15471, Gm15708, Gm15760, Gm15910, Gm16702, Gm16861,
Gm16982, Gm19619, Gm19897, Gm20597, Gm21057, Gm3336, Gm4598, Gm5134, Gm5150, Gm5441, Gm5523, Gm5801, Gm6116, Gm6498, Gm826, Gm8817, Gm9920, Gm9926, Gna14, Gnb1l, Gnb3, Gng2, Gng8, Gnmt, Gon4l,
Gorasp2, Gpam, Gpatch3, Gpatch4, Gpc5, Gpld1, Gpn1, Gpnmb, Gpr12, Gpr160, Gpr176, Gpr183, Gpr25, Gpr68, Gpr84, Gprc5c, Gramd2a, Gramd2b, Grap, Greb1, Grin2d, Grk3, Grwd1, Gsta4, Gstm7,
Gsto1, Gstt1, Gtf2a1l, Gtf2f1, Gtpbp10, Gtpbp4, Gys1, Gzf1, Gzmb, H1f5, H2-Ab1, H2-Ea, H2-Eb1, Habp4, Haspin, Haus4, Hbb-bh1, Hbq1b, Hcar2, Hdac3, Hddc2, Hdhd3, Heatr1, Heatr9, Hemk1,
Herc3, Hes7, Hey2, Hfe, Hgfac, Hgh1, Hid1, Hint2, Hip1r, Hmgcs2, Hmox1, Hoga1, Hook2, Hps6, Hrh3, Hs3st6, Hsd17b11, Hsd17b8, Hsdl1, Hsf4, Hsh2d, Hspa12b, Hspa1l, Htr1b, Htr5b,
Htt, Hus1b, Hykk, Hypk, I730028E13Rik, I830077J02Rik, Idnk, Ier3, Ifi35, Ifi47, Ifit1, Ifit1bl2, Ighmbp2, Ikbke, Il11ra1, Il12rb2, Il15, Il17re, Il18bp, Il20ra, Il23a, Il27ra, Il33, Il5ra, Il9r,
Ina, Inafm1, Ing4, Inpp5b, Inpp5j, Insig1, Ints15, Ip6k2, Ipo9, Iqch, Iqck, Irf3, Irf4, Irgq, Irs3, Islr2, Isoc2b, Itga2, Itgad, Itgav, Itgb2l, Itgb4, Itih5, Itk, Itm2c,
Ivd, Jagn1, Jcad, Jmjd7, Kat8, Kazn, Kcnab2, Kcnd1, Kcnd3os, Kcng2, Kcnj6, Kcnk13, Kcnn1, Kcnn3, Kcnn4, Kcnq1ot1, Kctd1, Kctd19, Kctd4, Kdm5a, Kdm8, Khdc3, Kif14, Kif1b, Kif22,
Kif2a, Kif3c, Kif9, Kifc2, Klc1, Klc4, Klhdc9, Klhl18, Klk1b11, Klk8, Klrb1f, Knop1, Kptn, Krabd3, Kremen1, Krt90, Kyat1, Kyat3, Kynu, L2hgdh, Lamtor5, Large2, Lat, Lbx2, Ldlrad4,
Leng1, Letmd1, Lgals3, Lgals3bp, Lgals8, Lgi4, Lhfpl5, Lhpp, Lifr, Lilra6, Lin7b, Lin9, Lipg, Liph, Lmbr1, Lmcd1, LOC100504608, LOC100504703, LOC547349, LOC666331, Lonp1, Lppos, Lpxn, Lrif1, Lrrc1,
Lrrc25, Lrrc32, Lrrc36, Lrrc4, Lrrc43, Lrrc49, Lrrc61, Lrrc75b, Lsm3, Lsmem1, Lsp1, Lss, Ltc4s, Luzp1, Ly9, Ly96, Lyar, Lyl1, Lynx1, Lypla2, Lyplal1, Lysmd3, Lyz1, Lyzl4, Lzic,
Lztfl1, Maff, Mak16, Man2b2, Manbal, Maoa, Map1a, Map2k7, Map3k2, Gck, Map6, Mapk8ip2, Mark4, Marveld2, Mast1, Matn3, Mbd6, Mblac1, Mbtps1, Mcat, Mccc1, Mchr1, Mcm8, Mcpt8, Mcub,
Mdh1b, Mdp1, Meak7, Mecr, Med11, Mef2b, Megf8, Meiob, Meis1, Hgf, Mettl24, Mettl26, Mfsd6, Mgmt, Mgp, Mical2, Mical3, Micall1, Micu2, Mif, Mif4gd, Mindy4, Mink1, Mir101b, Mir1193,
Mir138-1, Mir148a, Mir152, Mir155, Mir1904, Mir1905, Mir1907, MIR193, Mir1956, Mir1966, Mir199b, Mir22, Mir301b, Mir3061, Mir3069, Mir3082, Mir3083, Mir3086, Mir3092, Mir3095, Mir3097, Mir31, Mir3103, Mir3107, Mir3971,
Mir486, Mir494, Mir670, Mir679, Mir686, Mir704, Mir762, Mir99ahg, Mks1, Mlf2, Mlxipl, Mlycd, Mmadhc, Mmd, Mmp11, Mmp19, Mocs2, Mogat2, Mov10, Mpnd, Mpp4, Mpz, Mpzl2, Mpzl3, Mrgpre,
Mri1, Mrm2, Mrpl12, Mrpl21, Mrpl27, Mrpl28, Mrpl38, Mrpl39, Mrpl46, Mrps11, Mrps14, Mrps18a, Mrps21, Mrps26, Mrps9, Mrto4, Ms4a3, Mst1r, Msto1, Mt2, Mterf2, Mterf3, Mtfr1, Mthfd1, Mtx3,
Mx1, Mxd3, Mxra8, Mybpc1, Myl7, Nmi, Myo1h, Myo7b, Myof, Mypop, Naca, Nagk, Nanos2, Napb, Nat14, Nat8f1, Nbas, Nckipsd, Ncln, Ncoa1, Nctc1, Ndufa12, Ndufa9, Ndufaf3, Ndufb8,
Ndufs2, Necab2, Nectin2, Nectin4, Neil2, Nek4, Nelfe, Nenf, Neurl1b, Nexn, Ngfr, Ngrn, Nhlrc1, Nhsl1, Niban1, Niban2, Nid2, Ninl, Nipsnap1, Nktr, Nkx2-3, Nle1, Nlgn3, Nlrc3, Nlrp1a,
Nlrp1b, Nmb, Nme2, Nme6, Nmnat1, Nmur2, Arc, Nos2, Nostrin, Notch4, Noxo1, Npw, Nqo1, Nr0b2, Ear2, Nrde2, Nrg4, Nsd1, Nsun3, Nt5c, Nt5c2, Nt5c3b, Nt5dc3, Nt5e, Nthl1,
Ntpcr, Nubp1, Nucleolin, Nudt1, Nudt14, Nudt8, Nup160, Nup54, Nupr1, Nxf1, Nxpe5, Nynrin, Oaf, Oas3, Oasl1, Odaph, Olfml2a, Olfml3, Olig2, Or10aa1, Or10aa3, Or11i1, Or2v2, Or51r1, Or52n4,
Or52u1, Or6e1, Orm2, Osbp2, Otos, Otub1, Ovca2, Ovol1, Oxsm, P2rx1, P2rx6, P2ry12, P4ha2, Pafah1b2, Pald1, Palm, Pam16, Papln, Papolb, Papss2, Paqr5, Pard6g, Park7, Parl, Parn,
Parp14, Parp3, Paxbp1, Pbp2, Pbx4, Pcdh17, Pcdhgc5, Pcgf2, Pcmtd2, Pcyt2, Pdcd5, Pde1b, Pde4dip, Pdia2, Pdpr, Pdxk, Pdzk1ip1, Pebp1, Peli1, Pelo, Pepf, Perm1, Pet100, Pex10, Pex11g,
Pf4, Pfas, Pfkp, Pgap3, Pgap6, Pglyrp2, Pgpep1, Pgpep1l, Phaf1, Phc1, Pheta2, Phldb2, Phpt1, Pi4kb, Pianp, Pias4, Pibf1, Pidd1, Pierce1, Pigb, Pigbos1, Pigg, Pigm, Pigyl, Pigz,
Pih1d1, Pik3r6, Pilrb2, Pimreg, Pink1, Pip4p2, Pip5kl1, Pipox, Pira1, Pira6, Pkd1l2, Pkd1l3, Pklr, Pkp2, Pla2g5, Pla2r1, Plaat5, Plat, Platr22, Platr26, Platr7, Plcb3, Plcd4, Plcxd2, Pld3,
Pldi, Plekha6, Plekhm1, Plekhm2, Plekhn1, Plekhs1, Plg, Plin3, Plk1, Pln, Plpbp, Plpp2, Plscr4, Plxna3, Plxna4os1, Pmpca, Pnkd, Pnp2, Pnpla7, Pnpo, Pnpt1, Pold2, Pole2, Polr1g, Polr1h,
Polr1has, Polr3h, Pom121, Pomgnt1, Pomt1, Pop4, Pop5, Ppa1, Ppargc1a, Ppcdc, Ppfia1, Ppfibp2, Ppih, Ppm1e, Ppp1r14d, Ppp1r16a, Ppp1r3b, Praf2, Prag1, Prdm8, Prdx6, Preb, Prg2, Prickle3, Prkcb,
Prkch, Prkcsh, Prkrip1, Prlh, Prmt5, Prmt9, Prnd, Procr, Prok2, Prox2, Prr15, Prrg2, Prss16, Prss50, Prune2, Prxl2b, Psat1, Psg16, Psmb7, Psmc5, Psmd2, Psmd4, Psmg4, Psrc1, Ptdss1,
Ptges3l, Ptgs2, Ptgs2os, Ptpn5, Ptpra, Ptrh1, Pttg1, Pudp, Pvt1, Pwp2, Pycr2, Pycr3, Pyroxd2, Qars1, Qng1, Qprt, Qrfp, Qrsl1, Rab11fip3, Rab34, Rab36, Rab3a, Rab4a, Rab4b, Rab7,
Rabac1, Rabep1, Rabepk, Rac3, Rag2, Ralgapa2, Ralgds, Ranbp17, Rapgef2, Rapgef3, Rapgefl1, Rasd2, Rasl11a, Rasl12, Rassf6, Rassf7, Rbakdn, Rbm22, Rbm26, Rbms2, Rbms3, Rbpjl, Rbsn, Rce1, Rcl1,
Rcor2, Rdh5, Rdx, Recql5, Rela, Rell2, Renbp, Rexo2, Rexo4, Rgs12, Rgs7bp, Rhbg, Rhpn1, Rin1, Rin2, Ripply3, Rmdn2, Rmp24, Rnase12, Rnase2a, Rnase2b, Rnaseh2c, Rnf207, Rnf215, Rnf227,
Rnf34, Rnf41, Rnpep, Rpgrip1l, Rpl13a, Rpl22, Rpl3l, Rpp25l, Rps12, Rps15a, Rps21, Rps6ka2, Rps6ka4, Rps6ka5, Rps6kb2, Rpusd3, Rrp36, Rrp8, Rsph14, Rtn4ip1, Rufy2, Rufy4, Rundc3a, Runx3, S100a14,
S1pr5, Samd10, Samd12, Sap30bp, Sart1, Saxo4, Scfd2, Scimp, Scn4b, Sco2, Scpep1, Scrib, Scrt1, Scyl1, Sdcbp2, Sdhc, Sdr39u1, Sec14l5, Sec24a, Sec24b, Sectm1b, Selenon, Selenoo, Sell, Selplg,
Sema4g, Septin5, Septin8, Sergef, Serhl, Serinc4, Serpina3i, Serpinb8, Serpinb9, Serpini1, Setmar, Sf3a1, Sf3a3, Sf3b2, Sfmbt1, Sfrp2, Sfxn2, Sgip1, Sgk1, Sgpp1, Sgsm3, Sh2d1b1, Sh2d4a, Sh2d5, Sh2d7,
Shc4, Shcbp1l, Shfl, Shisa4, Shisal2b, Siae, Sidt1, SIGLEC5, Siglecg, Siglech, Simc1, Sipa1, Sipa1l2, Sipa1l3, Sirt4, Sirt6, Six6, Skic2, Slamf1, Slamf8, Slc10a1, Slc10a6, Slc13a2, Slc15a3, Slc16a12,
Slc18a2, Slc1a1, Slc25a10, Slc25a17, Slc25a27, Slc25a4, Slc25a45, Slc25a46, Slc25a47, Slc26a1, Slc29a3, Slc2a13, Slc2a9, Slc30a7, Slc34a3, Slc35b2, Slc36a1os, Slc36a3, Slc36a4, Sat2, Slc38a6, Slc39a13, Slc48a1, Rft1, Slc52a2, Slc5a5,
Slc66a2, Slc67a1, Slc6a5, Slc9b2, Slfn1, Slfn5, Slfn9, Slmap, Smco2, Smim13, Smim15, Smim41, Smpd4, Smpd5, Smurf2, Snai1, Snhg15, Snhg4, Snhg6, Snora3, Snora43, Snora44, Snora52, Snord1c, Snord2,
Snord38a, Snord65, Snord72, Snord88c, Snord96a, Snupn, Snx15, Snx21, Soat2, Sod2, Sorbs3, Sox17, Spa17, Spaca7b, Spag6, Spag8, Sparc, Spata18, Spata31d1d, Spata33, Spata45, Spcs1, Spdl1, Specc1l, Spef1,
Spef2, Spidr, Spin4, Spink2, Spink4, Spint2, Spire1, Spmap2l, Spns3, Sppl2c, Spsb2, Srbd1, Srebf1, Srms, Srp14, Srp72, Srpra, Srxn1, Ssbp4, Ssh3, Ssna1, Ssr1, Ssr2, Sstr4, St6galnac5,
St7, Stambpl1, Star, Stat6, Stau1, Stk35, Stox1, Strip2, Stum, Stx17, Stx18, Sucla2, Sumf2, Sun3, Syce2, Sycp2, Sympk, Syn2, Syngr4, Syt7, Sytl1, T2, Tab1, Tacc2, Taf11,
Taf1d, Tafa4, Tagln3, Tamalin, Tap2, Tarm1, Tars1, Tbc1d8, Tbc1d9, Tbccd1, Tbp, Tbx19, Tbx6, Tc2n, Tceal8, Tcf7l2, Tcp11, Tctn2, Tctn3, Tecpr2, Tekt1, Telo2, Tert, Tex22, Tfip11,
Tfpi2, Tgfb2, Tgm1, Thap7, Them4, Thg1l, Thop1, Thra, Thy1, Tie1, Tigar, Timm44, Tlcd1, Tlcd2, Tlcd4, Tle2, Tlr1, Tlr13, Tlr3, Tm2d3, Tm4sf5, Tm6sf2, Tma7, Tmc3, Tmco6,
Tmed1, Tmed4, Tmed6, Tmed8, Tmem115, Tmem120b, Tmem132a, Tmem147, Tmem150b, Tmem160, Tmem177, Tmem184c, Tmem214, Tmem218, Tmem234, Tmem238, Tmem255a, Tmem26, Tmem268, Tmem39b, Tmem40, Tmem41a, Tmem42, Tmem44, Tmem62,
Tmem79, Tmem82, Tmem86b, Tmem9, Tmprss9, Tmtc4, Tmub1, Tnf, Tnfaip8, Tnfaip8l1, Tnfsf10, Tnfsf9, Tnip2, Tnip3, Tomm22, Top1mt, Top6bl, Tpi1, Tppp, Tprkb, Trafd1, Traip, Trappc1, Trappc12, Trappc8,
Trappc9, Treml1, Trib3, Trim13, Trim16, Trim30a, Trim32, Trim56, Trim62, Trim72, Triobp, Trip13, Trip6, Trmt5, Trmt6, Troap, Trp53cor1, Trpm2, Trpv2, Tsc1, Tsc2, Tsen2, Tsnax, Tspan31, Tspan9,
Ttc16, Ttc38, Ttc39a, Tubgcp5, Tuft1, Txndc2, Tyw1, Tyw3, Ube2i, Ubxn1, Ubxn6, Uck1, Uckl1os, Ufsp1, Ufsp2, Ugcg, Ugt1a1, Ugt1a6b, Ulk4, Unc13a, Upf3a, Uqcc2, Uqcr11, Uqcrc2, Uqcrq,
Urm1, Usp21, Usp54, Utp6, Vamp2, Vdr, Vgf, Vps13c, Vps8, Vwa7, Wars1, Was, Wbscr25, Wdr24, Wdr36, Wdr54, Wdr6, Wdtc1, Wfdc9, Wif1, Wipf2, Xab2, Xkr8, Xpa, Xpc,
Xrcc1, Xtbd1, Xylt2, Yif1a, Yipf1, Yju2, Yju2b, Zbtb18, Zbtb40, Zbtb43, Zbtb49, Zbtb6, Zc3h13, Zc3h3, Zcwpw1, Zdhhc13, Zdhhc21, Zdhhc4, Zdhhc8, Zeb2, Zfp1006, Zfp109, Zfp111, Zfp113, Zfp13,
Zfp133-ps, Zfp14, Zfp184, Zfp202, Zfp239, Zfp248, Zfp26, Pex1, Zfp266, Zfp28, Zfp286, Zfp30, Zfp324, Zfp326, Zfp346, Zfp35, Zfp366, Zfp369, Zfp383, Zfp41, Zfp420, Zfp454, Zfp493, Zfp512b, Zfp513,
Zfp54, Zfp566, Zfp575, Zfp579, Zfp583, Zfp599, Zfp605, Zfp607a, Zfp612, Zfp646, Zfp661, Zfp667, Zfp677, Zfp688, Zfp750, Zfp759, Zfp760, Zfp773, Zfp78, Zfp781a, Zfp786, Zfp799, Zfp821, Zfp862-ps, Zfp873,
Zfp874b, Zfp882, Zfp92, Zfp933, Zfp938, Zfp940, Zfp945, Zfp948, Zfp957, Zfyve27, Zik1, Zkscan1, Zkscan16, Zkscan4, Zmat3, Zmynd10, Zmynd8, Znhit1, Znrf3, Zpr1, Zscan18, Zscan22, Zswim3
